Diseases of sebaceous glands
Homo sapiens, Enrichr library PheWeb 2019

Set type: genes mapped to variants associated with a trait
Resource: http://pheweb.sph.umich.edu/

Genes (21):
SCNN1B, PLCD1, IL1RAPL1, NUFIP1, SORBS1, SGCG, QKI, PTCHD4, PYHIN1, FOXK1, RBFOX1, GPC5, SGCD, PTCHD1, FYN, SSUH2, CALB1, SLC25A41, LINC01588, SLC25A23, MMS22L
